# PMC11462941-CAS-115-2947-s001.pdf-51-THAP5_THAP5

Organism: Homo sapiens
Source: Harmonizome dataset Rummagene Transcription Factor Associations 2026
Set type: transcription factor
Association: gene-transcription factor associations from automated text-mining of biomedical literature
Measurement: association by text-mining

Genes (48):
POLE, UCN, HEY1, STEAP1, HSPA13, SURF1, DDIT4L, COQ4, GTF3C2, SCEL, RNF19A, SLC25A40, EEF1D, RPL23A, PPCS, GOLGA1, KIAA0513, SMIM20, NSD2, ZNF483, ENGASE, ABCA3, RALGPS2, DMWD, NOP16,
BEND7, TMEM14C, EXTL2, TUBD1, AURKA, POLDIP3, KCNG3, PIK3C3, PHF20L1, MMP14, SAFB2, NSD3, LTBP3, SLFNL1, VAPB, SPAG9, CHD9, SHC1, NUDT16L1, ASPM, JUND, ANKIB1, TSPO

Study: PMC11462941
